Organism: Mus musculus
Source: miEAA, miRTarBase mature

microRNAs (5):
mmu-miR-466o-3p mmu-miR-1190 mmu-miR-875-3p mmu-miR-377-3p mmu-miR-466m-3p

microRNA set: Fam114a1
